microRNA set: cartilage morphogenesis (GO:0060536)
Species: Mus musculus
Database: miEAA, GO Annotations indirect mature

microRNAs (24):
- mmu-miR-106a-5p
- mmu-miR-106b-5p
- mmu-miR-1192
- mmu-miR-125b-5p
- mmu-miR-134-5p
- mmu-miR-17-5p
- mmu-miR-1a-3p
- mmu-miR-20a-5p
- mmu-miR-20b-5p
- mmu-miR-223-3p
- mmu-miR-24-3p
- mmu-miR-26a-5p
- mmu-miR-27b-3p
- mmu-miR-30a-5p
- mmu-miR-30c-5p
- mmu-miR-327
- mmu-miR-363-3p
- mmu-miR-466d-5p
- mmu-miR-466i-5p
- mmu-miR-466k
- mmu-miR-466l-5p
- mmu-miR-495-3p
- mmu-miR-5101
- mmu-miR-93-5p
